Factor: so (sine oculis)
Species: Drosophila melanogaster
Database: ChIP-Atlas target genes
Method: ChIP-seq peaks within 1 kb of the transcription start site, averaged over public experiments; at most 1,000 genes are listed

Genes ranked by mean peak score (1000):
CG42788 ctrip CG14837 disco-r CG11145 sktl insc E(spl)m7-HLH crb Cyp4g15 CG9628 Gnpat CG5112 CG8034 Flo2 fw CG17764 fax Serinc CG45545 CG11700 Cad74A CG42544 InR p38b
CG9008 Frq2 Abd-B C15 CG30338 CG1902 Tmem131 ATPCL mamo Ack Sh CG10949 Arpc2 jumu sprt Vha55 Snx3 milt Rtf1 CG31279 wnd Mms19 Kat60 Rop Ras64B
Achl Ogdh spirit CG12065 mmy smog Fkbp59 CG43389 Snp CG31176 CG13501 sbm rdx CG15628 r Nemp Rrp6 CG33332 CG33331 Tlk Rala ome sd CG45263 Sur-8
CG31952 IntS6 Rtel1 Galphai E(spl)mdelta-HLH CG43116 tant Jon65Ai Tpst CG46311 robo1 CG12115 CG12057 MFS3 Mob2 CARPB mrt Pif1B Pif1A CenG1A CG9304 CG10211 Diap1 CG2519 TER94
CG9168 CG5273 CG5065 Ubi-p5E CG8026 CG45085 fwd unc dnc CG15445 dac nero cora CG1910 RpL23 CG13531 Sox21b bab2 otk2 l(2)05714 CG14043 stl CycB lap Sulf1
CG10055 eRF3 SC35 RpL40 CG3744 CG31381 CG11089 Unc-115a frtz RhoGAP18B Kr-h1 CkIalpha blot Sgt1 CG5196 Cyp4e2 alt CG7655 Chd1 Bem46 comm2 Pez Cpr CG10600 BTBD9
Atg8a CG31710 ovo Pde8 pnut bab1 sol 18w Coop CG7289 CG15362 Kank Rab26 Pc squ grp CG2059 CG1677 CG14505 tmod toc mah kek1 pkaap crp
Mpcp2 CG43246 CG42268 cad Nrt CG9331 Socs36E CG3368 CG17681 CG42749 CG13096 ush CG14624 CG9427 CG8319 CG43897 mRpL13 Pym Eip63E CG10602 bur Mcm10 Arms CG5292 CG1090
siz THADA Hers shrb Rx Prp38 Pgant2 CG34347 Ndfip Krn Cpr65Eb Clic CG31909 ttk bbg yuri CG31021 CG2246 FBXO11 CG31523 CG12391 nemy inc CG14795 dco
CG14322 Septin4 RapGAP1 CG5953 CG10939 Spn88Ea PAN2 CG34206 AIMP1 zf30C toe Ilk Trmt112 betaCOP del CG12219 CG10589 hoip Traf4 Pka-C1 ect Stat92E CG46304 Bx trol
Tep4 CG6479 smg Sirup CG7227 CG5087 upd1 ths gl Ir48c Ak1 CG10936 msk larp Svil OdsH Arp3 Fas3 lectin-22C egl Su(dx) Mcr Dlg5 CG4970 CG13560
Bsg hyd H tun qvr eIF4E1 csw Ldsdh1 Hml CheB93b CG9896 Cph CG8249 CG7381 CG42340 CG3918 CG12730 Rho1 Myo31DF CG8861 CG6094 CG31038 stan cnc Cht2
CG8001 Axs mthl10 Tie CG4622 CG11353 drm CG32369 eg Wdr62 RpL11 CG8230 CG32264 pHCl-1 Abl ab Ser Pde11 Jasper CG15528 CG15160 ppk23 hppy btsz Tm1
Rubicon CG1142 roq mRpL52 CG12107 E5 CG31809 HnRNP-K alph Taf1 Snoo Dyrk2 Cnx99A CG7231 CG31041 galla-1 exu bi Trp1 Dscam1 CG1850 Lnk vib nesd cn
Taf13 Srrm1 Src42A CanB2 CG11060 Osi24 eIF4G2 CG33111 Akap200 muskelin Sar1 SKIP Prosalpha6 Npc1a CG6118 CG33792 vg Pgant9 mwh cindr RhoGAPp190 CG7377 unk slim nanos
eIF2beta Ttd14 Fhos Dp CG11779 Atxn7 f Cad99C CG43920 mesh mTTF hry gudu dpp aru Rcc1 Rbfox1 CG5149 CG34338 CG2747 CG15529 CG1544 CG11811 mspo Raf
fz4 ato rgn Sb qless mRpL32 gem CG46319 simj crol PDCD-5 Mtap MED10 CG6550 CG31121 CG11069 mld mahj PTP-ER COX7AL2 rols mtd eIF3c Ugt316A1 Sfxn2
CCHa1-R ATPsynO Snx27 Idgf2 CG34377 CG32982 CG13896 haf E(Pc) CG3548 CG13430 BORCS7 ATPsynF heph cic CG2003 Trf4-1 Dop2R CG17786 CG12112 Meltrin CG46385 vih raw edl
awd Ulp1 Tak1 Scp2 Sap47 RpL14 Osbp Nelf-E Hacd2 Ets97D CG34286 CG33523 CG32301 CG10646 mRpL22 if dsx Mccc1 Cpr49Ah CG4174 CG13380 CG12964 Acf ara pico
Syx17 Sesn Nup205 CG46429 CG11050 melt Ugt302C1 FER so dlp Ubr3 RpS14b RecQ5 Pop1 Mlc-c Gdi GC CG43736 CG33298 CG13928 CG13917 CG11426 tinc Task6 Ppt2
MED19 PolA1 CG7430 CG6153 CCT4 Alg1 g fz3 Syx16 Map205 HERC2 CG14223 CG12054 ATPsynC unc-119 tej rut dpa didum UQCR-Q Ptpmeg2 Pdk Mfap1 CG8613 robo2
retn msn RpL8 RhoGEF3 CG33170 CG33169 CG15638 px mRpS26 dachs Duox CheA29a CG6966 CG34033 CG1648 Remo CG13698 CG11362 tup sas ey eIF4H1 dome Ubqn Sec61alpha
Daxx Ctr9 CG34015 Nt5a ppk8 in Toll-9 sta sif sgll raskol mago cpb beat-IIIa app Tmtc3 Rrp4 RpS19a Rok Pvr ItgaPS5 Esyt2 Cad87A Cftr CG46320
CG43438 CG34106 CG3355 CG31211 CG2993 CG2017 CG18265 CG14830 C3G scny pcs CG2991 sky nahoda fz dysf dup drongo boi Vm32E SRPK NFAT Mrp4 EMC2A CG43739
lncRNA:CR43337 CG3534 aus yki e(y)3 dock Rcd-1 Oatp74D Msp300 Gpat4 CG9018 CG6333 CG3862 ACXD omd miple2 flfl Vsx2 Lpin Khc-73 DppIII COX7AL PNKP CG42337 CG12268
dve bin3 Ube3a CG7600 CG31637 ssp2 shot Nxf3 Meics Hr39 CG42674 Blimp-1 Atpalpha rno mri mod(mdg4) grn dpy Tsp42Ee Tsp42Ed tai nclb eIF2gamma Tgi Su(var)3-9
Set CG30016 CG30015 CG12581 ssp3 dpn Pu MYPT-75D Eip75B Cfp1 CG4286 CG33453 Aladin btz ave Rpn6 Glut4EF CG46467 ALiX rdo elfless eIF3l Nrx-IV Lim1 ITP
CG14434 ph-p futsch esg Wee1 CG5555 myd Atx2 unc-5 srp mud lva lace Brr2 cyst beta-Man ari-1 Unc-76 RNASEK P5cr-2 Naa40 Mgat1 Kul Hrs His3.3B
Hip14 PolD1 CG5823 CG43308 CG43229 CG34386 CG34376 CG34288 CG34198 CG3407 CG18731 CG16903 CG10516 spin Elp6 mRpL11 l(2)37Cd l(2)37Cb Uba1 Pdk1 Ntf-2 HtrA2 Gasp Dic1 CG13272
alc CG8788 CG44286 CG34112 Jupiter Hacd1 Gp150 Mnr CG14710 trbd nrv1 dnt dmt cno chinmo Sema1a Scsalpha1 Nup153 CG9784 CG13300 CG13086 Btk Baldspot CycB3 CG9175
CG8414 zfh2 spg mtSSB dy Apc sea odd grnd fabp eyg cib SoYb Ptp4E Ndf Mettl3 KrT95D CheA56a CG31875 CG30122 CG10283 otk knrl klu egr
Tat Shc Dys Csp CG8036 CG42747 Dpm3 CG11523 snu mei-S332 Vrp1 CG5346 CG15456 ken Tom7 Set2 Ltn1 CG9300 CG8229 CG6833 CG33199 CG1998 zip uzip pk
RpS21 Gli Cpsf160 CG31883 CG3104 Asx stx ras lilli lbe fz2 cerv aos anox SLIRP1 Pfas Nuak NTPase Hnf4 CG7872 CG5853 xmas wapl tey sick
pxb osp bip1 beat-IIIc baz TTLL4A Sfmbt SNF4Agamma PpV Pkn Nplp1 Mhc Lrr47 IRSp53 Fatp1 Dronc CG8611 CG6685 CG5439 CG4615 CG43925 CG43658 CG42446 vex CG17931
CG17562 CG15073 CG14143 CG14073 CG13784 CG12783 CG11444 CG10340 rhea galectin Son Sirt2 RanBPM Kap-alpha3 Fibp Deaf1 Dad Cbl CG4360 CG3625 CG15536 ps Tdg Pur-alpha Mef2
eIF4A CG8306 CG31626 shep rump Su(z)2 tou kibra Zdhhc8 Vha68-2 Pex10 MFS10 LanB2 Kdm2 IleRS Hem Echs1 Diedel Cad96Ca CG34452 CG32638 CG2310 CG15717 CG13654 CG12099
BCL7-like AGO1 shi p130CAS glec comm Ten-m Su(var)2-HP2 Sox14 Sec61beta Lk6 CG9281 CG18766 CG15601 velo Ziz Psc Pax Obp28a Dis3 Sbds Rrp5 CG13085 Alp12 D19B
CG43293 Cipc obst-B mirr mdy Tsp42El tna sca CG5715 woc vsg qsm psq numb mei-38 dikar Srp14 SH3PX1 RpS28-like Rab27 EloB CG30377 udd sog rdgB
pigs nmo lmgB lmgA kni hbs eIF3d1 br Vps36 Tsp42Ef Srp54k Ptp10D Pten Pop4 Osi8 Ns3 Mdr49 Liprin-beta Gen Cul4 Cpr92F CaMKII Chsy CG17834 CG1532
CG11263 yps ph-d l(1)G0469 Prp16 ema bark Phm Pask CG33090 trbl tara su(Hw) pwn Polr2I zld tamo sns mlt abs Ythdc1 Rs1 RagC-D Lrch CLIP-190
